Organism: Rattus norvegicus
Source: Gene Ontology annotations
Aspect: biological process
Evidence codes: IBA biological aspect of ancestor; ISO sequence orthology

Genes annotated directly (2):
- Sycp1 (synaptonemal complex protein 1): acts upstream of or within, ISO | involved in, IBA
- Sycp3 (synaptonemal complex protein 3): acts upstream of or within, ISO

GO term: lateral element assembly
The cell cycle process in which lateral elements are formed. Axial elements form a proteinaceous core between the two sister chromatids of each chromosome; the two axial elements then connect along their entire lengths by fine fibers known as transverse filaments, forming the lateral elements.
Identifier: GO:0051878
Parent terms: is a cellular component assembly; is a meiotic cell cycle process; part of synaptonemal complex assembly
